microRNA set: NONMMUG032603
Species: Mus musculus
Database: miEAA, NPInter mature

microRNAs (6):
mmu-miR-129-2-3p mmu-miR-204-5p mmu-miR-211-5p mmu-miR-328-3p mmu-miR-6395 mmu-miR-7670-3p
